Organism: Mus musculus
Source: miEAA, miRTarBase mature

microRNAs (1):
- mmu-miR-34a-5p

microRNA set: TGIF2
